Disease: developmental and epileptic encephalopathy 71
Species: Homo sapiens
Database: Alliance of Genome Resources disease annotations
Description: A developmental and epileptic encephalopathy characterized by early neonatal refractory seizures, respiratory failure, structural brain abnormalities and cerebral edema, with death within weeks after birth that has material basis in homozygous or compound heterozygous mutation in GLS on chromosome 2q32.2.
Identifier: DOID:0112207
Synonyms: DEE71; early infantile epileptic encephalopathy 71; EIEE71; glutaminase deficiency with neonatal epileptic encephalopathy
Parent terms: is a early infantile epileptic encephalopathy; is a autosomal recessive disease; is a developmental and epileptic encephalopathy; is a neonatal respiratory failure
Evidence codes: IAGP association of genotype and phenotype; IEA electronic annotation

Associated genes (2):
- GLS (glutaminase): implicated via orthology, IEA based on Gls (Dme) | implicated, IAGP
- GLS2 (glutaminase 2): implicated via orthology, IEA based on Gls (Dme)
